Gene set: protein K48-linked ubiquitination
Species: Homo sapiens
Database: Harmonizome dataset GO Biological Process Annotations 2023
Description: A protein ubiquitination process in which a polymer of ubiquitin, formed by linkages between lysine residues at position 48 of the ubiquitin monomers, is added to a protein. K48-linked ubiquitination targets the substrate protein for degradation. (Gene Ontology, GO_0070936)
Link: http://amigo.geneontology.org/amigo/term/GO_0070936
Set type: biological process
Association: gene-biological process associations from curated gene annotations
Measurement: association by literature curation

Genes (71):
PRKN UBE2D3 FBXO38 BFAR UBE2Q2 SYVN1 UBE3A UBE2G1 NT5C2 UBR5 RNF126 UBE2B SKP2 FBXO7 TRIM32 TTC3 TOPORS TRIM25 NEDD4L CDC34 RNF5 UBE2G2 RNF34 TRIM21 TRIM65
FBXO45 RNF146 MYCBP2 UBE3C UBE2E2 KBTBD7 MARCHF6 UBE2D1 KBTBD6 UBE2D4 AMFR RNF216 UBE2A UBE2H UBE2E1 UBE2R2 ZNRF2 KLHL3 UBE2K SKP1 RNF6 RFFL FBXO9 HACE1 TRIM6
UBE2C DTX3L IFI27 TRIM31 CUL3 UBE2E3 RNF4 ARIH2 RNF115 ZNRF1 UBE2T CUL1 RNF8 TNFAIP3 UBE2D2 ITCH PELI1 RNF152 RBX1 RNF187 TRIM45
